Organism: Rattus norvegicus
Source: Gene Ontology annotations
Aspect: biological process
Evidence codes: IDA direct assay; ISS sequence or structural similarity

Genes annotated directly (1):
- Gas6 (growth arrest specific 6): involved in, IDA PMID:18374201

Genes annotated directly: involved in, ISS (5):
Fgf1 Nrg1 Mt3 Ppial4d Ppia

GO term: activation of protein kinase B activity
Any process that initiates the activity of the inactive enzyme protein kinase B.
Identifier: GO:0032148
Synonyms: protein kinase B activation
Parent terms: is a activation of protein kinase activity
